Organism: Homo sapiens
Source: Harmonizome dataset GeneRIF Biological Term Annotations
Set type: biological term
Association: gene-biological term associations from literature-supported statements describing functions of genes
Measurement: association by literature curation

Genes (7):
- MYH9 (myosin heavy chain 9)
- MYOD1 (myogenic differentiation 1)
- KIT (KIT proto-oncogene, receptor tyrosine kinase)
- ROBO3 (roundabout guidance receptor 3)
- C9 (complement C9)
- C9orf72 (C9orf72-SMCR8 complex subunit)
- PDGFRA (platelet derived growth factor receptor alpha)

Set: pathognomonic
